retinal cell programmed cell death
Rattus norvegicus, Gene Ontology annotations

Programmed cell death that occurs in the developing retina.

Identifier: GO:0046666
Synonyms: programmed cell death, retina cells; programmed cell death, retinal cells; retina cell programmed cell death; retina programmed cell death; retinal programmed cell death
Parent terms: is a programmed cell death involved in cell development; part of eye morphogenesis
Aspect: biological process
Evidence codes: ISO sequence orthology

Genes annotated directly (3):
- Faslg (Fas ligand): acts upstream of or within, ISO
- Slc4a7 (solute carrier family 4 member 7): acts upstream of or within, ISO
- Bax (BCL2 associated X, apoptosis regulator): acts upstream of or within, ISO
